Phenotype: normal cytoplasmic translational initiation
Species: Schizosaccharomyces pombe
Database: PomBase single-locus phenotype annotations
Description: A metabolism phenotype observed in the vegetative growth phase of the life cycle in which the initiation of translation in the cytoplasm is normal (i.e. indistinguishable from wild type). Translational initiation is he process preceding formation of the peptide bond between the first two amino acids of a protein in the cytoplasm.
Identifier: FYPO:0006038
Synonyms: normal cytoplasmic translation initiation; normal cytoplasmic translational initiation during vegetative growth
Parent terms: is a translation phenotype; is a normal cellular process during vegetative growth

Genes whose perturbation gives this phenotype (1):
- tif1 (translation initiation factor eIF4A Tif1): tif1-d3 (unknown, Overexpression, cell growth assay) PMID:10462529
